bone trabecula morphogenesis (GO:0061430)
Mus musculus, miEAA, GO Annotations indirect mature

microRNAs (20):
- mmu-miR-20a-5p
- mmu-miR-146a-5p
- mmu-miR-17-3p
- mmu-miR-93-5p
- mmu-miR-466i-3p
- mmu-miR-329-3p
- mmu-miR-499-5p
- mmu-miR-340-5p
- mmu-miR-16-5p
- mmu-miR-381-3p
- mmu-miR-362-3p
- mmu-miR-29b-3p
- mmu-miR-126a-3p
- mmu-miR-466f-3p
- mmu-miR-17-5p
- mmu-miR-539-3p
- mmu-miR-20b-5p
- mmu-miR-15a-5p
- mmu-miR-150-5p
- mmu-miR-106a-5p
